SIRT2 (sirtuin 2)
Homo sapiens, TFLink, small-scale evidence

Targets (3):
- AFP (alpha fetoprotein): inferred by curator [TRRUST]; PMID 14522900, 29087512
- CDKN1A (cyclin dependent kinase inhibitor 1A): inferred by curator [TRRUST]; PMID 14522900, 29087512
- NEDD4 (NEDD4 E3 ubiquitin protein ligase): inferred by curator [TRRUST]; PMID 29087512, 23175188
